# PD129252

Organism: Homo sapiens
Source: Probes & Drugs

Targets (6):
- ERAP1 (endoplasmic reticulum aminopeptidase 1): biochemical pActivity 4.9
- GAA (alpha glucosidase): biochemical pActivity 4.45
- GLA (galactosidase alpha): biochemical pActivity 4.45
- HSD17B3 (hydroxysteroid 17-beta dehydrogenase 3): cellular pActivity 6.7
- KDM4E (lysine demethylase 4E): biochemical pActivity 4.55
- NPSR1 (neuropeptide S receptor 1): biochemical pActivity 4.6
